# uterine disease

Organism: Caenorhabditis elegans
Source: Alliance of Genome Resources disease annotations
Evidence codes: IEA electronic annotation

A female reproductive system disease that is located in the uterus.

Associated genes (5):
- ceh-24 (Homeobox protein ceh-24): implicated via orthology, IEA based on NKX2-1 (Hsa)
- trt-1 (Telomerase reverse transcriptase): marker via orthology, IEA based on TERT (Hsa)
- ver-1 (Protein ver-1): marker via orthology, IEA based on FLT1 (Hsa), PDGFRA (Hsa)
- ver-3 (Tyrosine-protein kinase receptor ver-3): marker via orthology, IEA based on FLT1 (Hsa)
- ver-4 (Tyrosine-protein kinase receptor ver-4): marker via orthology, IEA based on FLT1 (Hsa)

Further genes annotated to more specific terms (176):
hda-3, hmp-2, ugt-40, air-2, pvf-1, let-60, chil-2, rme-2, cah-5, cye-1, cyd-1, chil-23, chil-11, msh-6, cki-1, zmp-5, srp-2, ost-1, plr-1, adm-2, F49B2.6, cdc-25.4, dog-1, rnt-1, F59F5.3,
cdc-25.1, agt-1, ced-9, haf-8, par-5, egl-17, tes-1, cyb-1, cwn-1, strd-1, cdk-4, set-28, dbl-1, par-4, cyb-2.2, cwn-2, bir-2, ccm-3, rsp-3, pgm-1, srp-8, cdc-25.2, F11E6.8, tag-68, R02F2.1,
chkr-2, eftu-2, gst-23, pold-1, ugt-52, hmp-1, ugt-39, age-1, sem-5, tsg-101, sap-49, let-756, nmr-1, adr-2, kin-32, gsk-3, ZK154.4, pkc-2, chil-15, bir-1, gpx-4, hrpc-1, sma-4, ugt-37, cht-1,
gpx-5, hda-2, tsp-6, sek-1, apr-1, let-526, mthf-1, daf-2, cua-1, mpk-1, akt-1, exo-3, cyp-29A3, lin-12, ssu-1, chil-18, haf-7, C54G4.4, rsf-1, emb-9, adah-1, hda-1, pole-1, gpx-3, scc-1,
top-2, unc-16, enol-1, nhr-209, nol-14, cyb-2.1, hda-6, cyp-29A4, phb-1, cdc-25.3, rnr-2, clc-5, cki-2, dapk-1, atm-1, hsp-1, chk-2, daf-16, unc-82, nmr-2, aap-1, ugt-62, dlg-1, chil-13, coh-1,
ftt-2, timp-1, xpd-1, msh-2, chil-8, nduf-6, zmp-6, ugt-42, ugt-41, egl-15, sftb-1, ced-3, gst-10, bmk-1, C36B7.2, clec-224, mdt-4, sta-1, let-23, let-2, sma-2, cri-2, zfh-2, F30F8.9, bag-1,
lad-2, ptp-2, lin-45, pdr-1, gei-8, tsp-5, mlh-1, mcm-4, chil-17, sos-1, brc-1, skpt-1, jun-1, daf-18, akt-2, T15B7.1, thk-1, chil-24, ugt-61, rig-5, K03B8.6, tsp-8, pgm-3, cdk-1, mre-11,
glp-1

Identifier: DOID:345
Synonyms: uterine diseases
Parent terms: is a female reproductive system disease
Child terms with annotated genes: endometritis (1); endometrial disease (130); adhesions of uterus (3); cervix disease (91); placenta disease (16); Uterine Neoplasms (171)
